tooth enamel
Homo sapiens, Harmonizome dataset TISSUES Text-mining Tissue Protein Expression Evidence Scores

The hard, calcareous substance covering the exposed portion of a tooth. (BRENDA Tissue and Enzyme Source Ontology, BTO_0001844)

Set type: tissue
Association: protein-tissue associations from automated text-mining of biomedical literature
Measurement: association by text-mining

Genes (283):
AMELX, AMELY, ENAM, AMBN, MMP20, CNOT8, KLK4, TUFT1, SMARCA4, SMARCA2, STATH, AMTN, CSN1S1, MMP25, HEBP1, DSPP, SACK1H, MMD, GPI, FAM20A, ODAM, WDR72, MGAM, IBSP, HTN1,
DLX3, KAT2B, OPN3, SPP1, MSX2, BGLAP, SHH, ALPL, MCM8, ALPG, ALPP, ROGDI, ODAPH, BMP4, KCP, FGF4, SPARC, WDR20, SLC25A3, SOSTDC1, EMD, PHF20, DEDD, KRT14, HACD1,
SPARCL1, MSX1, CST4, SHKBP1, ARHGAP6, ALB, RUNX2, FGF7, CEMP1, ANGPTL6, BMP2, CA10, NOTCH1, SLC24A4, CNNM4, IRF6, FAM20C, LYZ, PRPF3, ERG, ABR, BGN, CA6, SLC4A2, ITGB6,
MAEA, WDR7, LUM, GALNS, AMY1C, AMY1B, AMY1A, TGFB1, EXD2, MTF1, FGF10, FGF11, ATP6V0D2, GFER, PSMC5, GJA1, MGP, SP6, NOVA2, SLC4A4, LAMP1, ACP3, CA2, LAMB3, TNFSF11,
ERP29, SPRY1, SYNC, PHB2, COL17A1, AGA, NOG, PTH, APEH, ERCC8, FGF14, TENT5A, ZNF763, ZNF629, ZNF501, AKR7A2, ZNF569, LEF1, PITX2, PLA2G6, FGF3, ZNF44, SET, CA3, WNT10B,
CD63, COL1A1, ZNF436, BCL6B, MNX1, S100A8, WNT6, CFTR, DCN, FGF1, AHSG, KRT24, WARS1, ASPA, COLEC12, DES, FN1, PTCH1, ATP6V1B2, ZNF92, SKP1, P4HTM, SPPL2A, SP7, SLC35B4,
CLNK, SPRY4, HAND1, BCS1L, TFIP11, CALB1, LHX8, CLCN7, AXIN2, PART1, BMP6, RPL21, PERP, CYP3A7, NIPBL, AIRE, HRAS, PITRM1, YIPF4, APLP1, CLSTN1, BMP7, PLXNB3, SMAD1, PSMG3,
DACT3, ZKSCAN7, TNFRSF11B, MMP2, LTF, PTCH2, DMBT1, FST, APLF, PER2, ITGB8, CDH1, PSG1, PRB2, PARP14, FGF17, FXYD1, VCAN, EVC2, DSP, CACNA1C, LPO, ITGA6, WLS, RHOQ,
DACT2, ITGB7, NHS, DNAH8, CDKN2A, KLK5, VDR, TFDP3, PCNA, FGF16, FGF12, IGF1, ITM2A, GP2, CLCN5, C3orf18, COL7A1, CTDSP2, DPYSL4, EXOSC8, SERPINF2, TRPV3, RAB23, TNFRSF25, SETD2,
ATE1, DMP1, ASPN, KDM2B, SLC35E2B, OMD, CPSF3, MAGEA6, ABCB6, COL1A2, DERA, ASB2, COPB2, DLX5, BARX2, STPG1, DDB1, SLC20A1, TUBA1B, EPHA4, TIMP2, C1orf174, EDARADD, MEPE, TAAR8,
ITGB4, SV2C, BCL11B, CST2, MUC5B, WNT10A, FUT4, PLXNC1, ITGB3, FGF2, FGFR2, NT5M, TNC, CTNNBIP1, CLDN1, AGK, ITSN1, SETD1A, PLXNB2, FBXO2, PPP3R1, CLDN7, CXCL1, PAX9, CLDN4,
VPS11, TIPARP, BMP3, ATP2B1, TSPO, DACT1, GLI1, NOTCH2
